Organism: Homo sapiens
Source: miEAA, NPInter precursor

microRNAs (1):
hsa-mir-6807

microRNA set: CTD-2651B20.7
